Transcription factor: VDR (vitamin D receptor) (part 2 of 4)
Species: Homo sapiens
Database: UniBind robust binding sites
Method: ChIP-seq peaks with a well-placed motif match, within 1000 bases of a transcription start site; from most of the collection's experiments

Genes with a site, most supported first, continued:
EIF4G1, RFC4, LOC102724877, ATP13A3, ENSG00000233058, XXYLT1-AS1, XXYLT1, NCBP2, NCBP2AS2, DLG1, RUBCN, SLC49A3, PCGF3, TACC3, TMEM129, HGFAC, MRFAP1, BLOC1S4, ACOX3, ENSG00000284648, BOD1L1, MIR5091, CPEB2, CPEB2-DT, LAP3,
ATP5MGP3, PI4K2B, SEPSECS, ENSG00000281501, RBPJ, ARAP2, ARAP2-AS1, RELL1, TMEM156, SMIM14, SMIM14-DT, RBM47, GNPDA2, DCUN1D4, TMEM165, SRD5A3-AS1, LINC02232, CENPC, DCK, COX18, ANKRD17, CCDC158, SEPTIN11, ENSG00000289586, FGF5,
SEC31A, PLAC8, ABRAXAS1, C4orf36, AFF1, NUDT9, DNAJB14, ENSG00000224207, AC004069.1, DKK2, SEC24B, SEC24B-AS1, CASP6, LOC105377366, ENSG00000288685, ENSG00000250344, QRFPR, HSPA4L, SCLT1, C4orf33, LINC02377, ELF2, RAB33B, RAB33B-AS1, C4orf51,
SH3D19, FBXW7, MIR4453HG, MIR4453, GLRB, GALNT7-DT, DCTD, AC099343.2, LINC02514, SLC9A3-OT1, ENSG00000225138, ENSG00000248949, AC116351.2, MRPL36, NDUFS6, NSUN2, SRD5A1, MTRR, FASTKD3, TMEM183AP2, RPL21P54, PRLR, OSMR, ENSG00000249740, OXCT1,
ENSG00000248668, AC034222.2, RIMOC1, GHR, AC008875.1, ENSG00000177738, TMEM267, AC114956.3, AC112187.3, PARP8, ENSG00000289056, GPBP1, ENSG00000289152, DIMT1, TNPO1, ENSG00000249149, BTF3, ENSG00000272525, ENC1, HMGCR, AC008897.2, SCAMP1, LINC01455, ZFYVE16, ENSG00000289317,
XRCC4, TMEM167A, COX7C, AC114971.1, MEF2C, POLR3G, MBLAC2, ARRDC3, GPR150, RFESD, AC008840.1, RIOK2, AC008883.3, SLCO4C1, WDR36, AC008572.1, PGGT1B, AC008494.3, DTWD2, DMXL1, ENSG00000249494, SNCAIP, ENSG00000272139, PHAX, LMNB1,
SLC22A4, SHROOM1, SAR1B, SEC24A, MACROH2A1, AC026691.1, TIFAB-AS1, HSPA9, AC008667.3, AC008667.4, APBB3, SLC35A4, MIR6831, PRELID2, RBM27, RBM27-POU4F3, ADRB2, CSF1R, SMIM3, LOC100652758, GALNT10, GEMIN5, HAVCR2, MED7, LINC01847,
HMMR, NUDCD2, WWC1, RPL26L1, RPL26L1-AS1, CPEB4, SFXN1, SNCB, MIR4281, MXD3, GRK6, PRR7, ENSG00000248996, B4GALT7, ZNF879, RUFY1, RASGEF1C, MAPK9-DT, ZFP62, TRIM7, AC008443.4, ENSG00000271361, ENSG00000288612, NRN1, BLOC1S5,
BLOC1S5-TXNDC5, ENSG00000285219, LINC02522, PHACTR1, SIRT5, ENSG00000285639, AL358933.1, ZSCAN16-AS1, BRD2, HCG25, ENSG00000289975, VPS52, RPS18, RGL2, ENSG00000289100, KRT18P9, HMGA1, ENSG00000288879, FKBP5, BRPF3, ENSG00000246982, STK38, CDKN1A, DINOL, MDGA1,
ENSG00000280371, CCND3, MRPS10, PEX6, CUL9, XPO5, POLH, GTPBP2, ENSG00000231881, SLC29A1, SPATS1, RUNX2, ENSG00000271857, TMEM14A, DST, PRIM2, SDHAF4, LOC100132834, LINC00472, ENSG00000290002, ENSG00000229862, COX7A2, MYO6, IRAK1BP1, ME1,
CEP162, TBX18, NT5E, ZNF292, LOC124901355, SLC35A1, CNR1, MANEA, MANEA-DT, PREP, ENSG00000286084, CRYBG1, RTN4IP1, QRSL1, SNX3, ENSG00000286562, RNY3P11, CD164, AL359711.2, SMPD2, PPIL6, CDK19, REV3L, TRAF3IP2-AS1, RWDD1,
GOPC, SLC35F1, HINT3, PTPRK, ENSG00000289190, MED23, ENPP3, MOXD1, STX7, RPS12, MYB, MAP3K5, IFNGR1, OLIG3, ENSG00000218499, ABRACL, CITED2, ENSG00000234147, VTA1, NMBR, LTV1, UTRN, SASH1, UST, RAET1K,
TFB1M, SRP72P2, SFT2D1, LOC100289495, RNASET2, MIR3939, ENSG00000226445, AL596442.4, LINC03014, LINC03015, ENSG00000225981, AMZ1, GNA12, LINC02983, ENSG00000273084, KDELR2, DAGLB, GRID2IP, ZNF12, ITGB8, CCDC126, ANLN, MATCAP2, AOAH, ENSG00000290087,
TMED4, AC004938.2, HUS1, UPP1, FIGNL1, ENSG00000290114, ENSG00000249319, NSUN5, CLDN4, STYXL1, MDH2, PTPN12, MAGI2-AS3, AC003991.1, CDK14, AC002456.1, ANKIB1, KRIT1, ENSG00000285953, ENSG00000289027, PPP1R9A-AS1, ENSG00000231170, BRI3, PPP1R35-AS1, AC092849.2,
SLC12A9, SLC12A9-AS1, MUC12-AS1, AP1S1, NAPEPLD, PMPCB, ATXN7L1, CBLL1, CBLL1-AS1, GRM8, ZNF800, MEST, ENSG00000277269, AKR1B1, LUC7L2, MKRN1, NDUFB2, NDUFB2-AS1, EZH2, ZNF746, ABCB8, AC010973.1, LINC01003, VIPR2, CLN8,
KBTBD11-OT1, ENSG00000289473, MSRA, ENSG00000260093, AC034111.2, FDFT1, AC069185.1, LONRF1, MTUS1, MTUS1-DT, INTS10, LGI3, R3HCC1, ENTPD4, SLC25A37, BNIP3L, CLU, SARAF, AC044849.1, GTF2E2, BRF2, RAB11FIP1, EIF4EBP1, PLPP5, TM2D2,
UBE2V2, PCMTD1, ENSG00000228801, RPS20, SNORD54, ENSG00000253603, TOX-DT, TOX, AC084082.1, CRH, SGK3, CSPP1, COPS5, ARFGEF1, ARFGEF1-DT, UBE2W, ENSG00000258677, ENSG00000286113, GDAP1, AC103952.1, TPD52, PAG1, RIPK2, PARAIL, OSGIN2,
NBN, OTUD6B, OTUD6B-AS1, RBM12B, RBM12B-DT, RAD54B, DPY19L4, CPQ, AC016877.3, COX6C, AC105328.1, RNF19A, ANKRD46, ZNF706, RRM2B, KLF10, LOC101927245, RIMS2, ENSG00000253477, ENSG00000285982, OXR1, TRPS1, ZHX1, FBXO32, PCAT2,
CYRIB, ENSG00000253720, MIR5194, ENSG00000289050, DENND3-AS1, AC011676.4, ENSG00000254973, GRINA, SPATC1, MIR6846, DGAT1, MIR6850, ZNF250, PGM5P3-AS1, ENSG00000284986, DOCK8, DOCK8-AS1, RN7SL592P, ERMP1, KDM4C, SAXO1, RRAGA, ANKRD18B, ATOSB, ENSG00000288586,
TESK1, CCIN, GNE, PAX5, TOMM5, ENSG00000256966, ENSG00000226055, ENSG00000180071, ENSG00000204860, RNA5SP283, LINC01410, AL512625.3, ENSG00000232815, TJP2, PTAR1, ZFAND5, ENSG00000288865, LOC101927234, RFK, GNA14, AL353743.2, KIF27P2, CTSL, SYK, PTPDC1,
ENSG00000158169, AL161729.2, AL133477.2, CT70, RAD23B, PTGR1, GNG10, WDR31, PHF19, STOM, LOC102723324, PTGS1, PDCL, MIR181A2HG, PPP6C, RABEPK, PBX3, LMX1B, LMX1B-DT, SH2D3C, CIZ1, DNM1, TRUB2, COQ4, ENDOG,
LINC01503, NTMT1, NUP214, RALGDS, BRD3, MRPS2, PIERCE1, TMEM250, DNLZ, CARD9, ENSG00000289701, INPP5E, FBXW5, C8G, DPP7, EHMT1, ARRDC1-AS1, SLC25A6, ENSG00000288817, LANCL3, CFP, SMC1A, RIBC1, BCORL1, SOX3,
AVPR2, ARHGAP4, TKTL1, TEX28, GAB3, TMSB4Y, ENSG00000290853, ISG15, HES4, AL645608.1, AL645608.5, C1orf159, TTLL10, TTLL10-AS1, SDF4, B3GALT6, ACAP3, PUSL1, INTS11, CPTP, CCNL2, MRPL20-AS1, ATAD3B, TMEM240, FNDC10,
ENSG00000286989, GNB1, GNB1-DT, PRKCZ, PRKCZ-DT, FAAP20, TPRG1L, AL513320.1, TP73, ENSG00000227589, SMIM1, LRRC47, CEP104, DFFB, EEF1DP6, RPL22, GPR153, ACOT7, AL031848.2, ZBTB48, KLHL21, PHF13, THAP3, VAMP3, ENSG00000270330,
PARK7, ERRFI1, ENSG00000238290, ENSG00000232848, RERE, ENO1, ENO1-AS1, ENSG00000232208, SPSB1, SLC25A33, TMEM201, CTNNBIP1, LZIC, NMNAT1, AL357140.2, RBP7, KIF1B, CENPS, CENPS-CORT, AL139424.1, DFFA, PEX14, TARDBP, SRM, MTOR,
AGTRAP, CLCN6, MTHFR, ENSG00000276470, NPPB, RNU5E-1, AL021155.5, PLOD1, MIIP, TNFRSF8, LINC02766, TMEM51, TMEM51-AS1, CASP9, DNAJC16, AGMAT, ENSG00000235084, ENSG00000237301, PLEKHM2, ENSG00000224321, ZBTB17, HSPB7, FAM131C, ENSG00000227959, EPHA2,
ENSG00000225710, ENSG00000288636, PADI2, RCC2, ENSG00000240490, CAPZB, MICOS10, ENSG00000158747, MICOS10-DT, ENSG00000270136, TMCO4, ENSG00000226664, AL139254.1, LOC124903871, PINK1, MIR6084, DDOST, EIF4G3, AL031005.2, NBPF3, RAP1GAP, LINC00339, LINC01635, ENSG00000289694, CDC42,
ZBTB40, C1QC, AL512444.1, KDM1A, TEX46, AL109936.2, E2F2, PITHD1, ELOA-AS1, LYPLA2, GALE, FUCA1, PNRC2, GRHL3, LINC02800, STPG1, RCAN3, SRRM1, CLIC4, MIR4425, SYF2, AL031432.4, RSRP1, AL031432.3, ENSG00000261349,
TMEM50A, ENSG00000259984, RHCE, MACO1, PAQR7, PAFAH2, C1orf232, HMGN2, ENSG00000289452, PIGV, RN7SL165P, NR0B2, NUDC, TRNP1, TMEM222, SYTL1, GPR3, ENSG00000228589, ATP5IF1, SESN2, MED18, RCC1, SNHG3, ENSG00000231468, ENSG00000229388,
YTHDF2, ENSG00000289291, EPB41, SRSF4, LINC01778, SDC3, RN7SL371P, ENSG00000215900, ENSG00000225142, SNRNP40, ZCCHC17, ENSG00000284543, TINAGL1, ENSG00000229167, PEF1, ENSG00000235790, AC114488.3, AL354919.2, SPOCD1, ENSG00000290045, HDAC1, RBBP4, TSLIG1, SYNC, NHSL3,
HPCA, TMEM54, RNF19B, ZNF362, SMIM12, TFAP2E-AS1, AGO1, AGO3, AL139286.2, ADPRS, TRAPPC3, MAP7D1, MNMIP1, STK40, LSM10, ZC3H12A, ENSG00000232273, GNL2, AL513220.1, RSPO1, CDCA8, MYCBP, BMP8A, PABPC4, HEYL,
LINC02811, RLF, NFYC, ENSG00000272145, SLFNL1, PPIH, P3H1, C1orf50, ENSG00000283580, ERMAP, SVBP, ZNF691, ZNF691-DT, ENSG00000288955, AL139289.3, KDM4A, ENSG00000284989, ARTN, B4GALT2, CCDC24, SNORD46, RPS15AP11, PLK3, RNU5E-6P, EIF2B3,
ZSWIM5, LINC01144, HPDL, AKR1A1, NASP, ENSG00000289407, KLHL27, MAST2, PIK3R3, TSPAN1, POMGNT1, RAD54L, LRRC41, NSUN4, ENSG00000291138, MKNK1, LINC00853, ENSG00000225506, AL135960.1, TAL1, STIL, AGBL4-AS1, ELAVL4, DMRTA2, ENSG00000290102,
RNF11, TTC39A-AS1, TTC39A, EPS15, EPS15-AS1, KTI12, AL445685.1, ENSG00000285839, PDCL3P6, ORC1, PRPF38A, GPX7, SHISAL2A, ZYG11A, ENSG00000230138, IFT25, LRRC42, TCEANC2, TMEM59, MIR4781, DHCR24, ENSG00000233203, AC096536.2, AL445193.2, ENSG00000233216,
TACSTD2, MYSM1, JUN, LOC101926907, ENSG00000290013, HSD52, MIR4711, NFIA, PATJ, ENSG00000271200, KANK4, USP1, DOCK7, DOCK7-DT, ATG4C, ITGB3BP, EFCAB7, RAVER2, AK4, DNAI4, ENSG00000289394, IL12RB2, SERBP1, ZZZ3, MIGA1,
RNA5SP21, ADGRL2, TTLL7, ENSG00000249237, RPF1, SSX2IP, DNAI3, MCOLN3, BCL10, ENSG00000223653, AC092807.3, COL24A1, ODF2L, SH3GLB1, CLCA4-AS1, HS2ST1, LINC01140, LMO4, PKN2, PKN2-AS1, KYAT3, RBMXL1, LRRC8B, AL596214.1, LRRC8C,
LRRC8C-DT, ENSG00000271949, BARHL2, ENSG00000225446, LINC02609, RN7SL653P, BTBD8, RPAP2, GLMN, GFI1, EVI5, BCAR3, LOC124905716, ABCD3, AC118469.2, F3, ENSG00000288736, CNN3, ENSG00000235501, TLCD4, TLCD4-RWDD3, RWDD3, RWDD3-DT, PTBP2, DPYD,
LINC01776, SNX7, PALMD, ENSG00000231996, SLC71A1, ENSG00000288826, DBT, ENSG00000230287, CDC14A, RNPC3, RNPC3-DT, MIR7852, VAV3, SLC25A24, AL359258.2, ENSG00000280186, HENMT1, AL160171.1, PRPF38B, ENSG00000290126, STXBP3, GPSM2, TAF13, TMEM167B, TMEM167B-DT,
CELSR2, PSRC1, SORT1, AMIGO1, GSTM3, AL450468.1, AL450468.2, LAMTOR5, LAMTOR5-AS1, CIMAP3, TMIGD3, ADORA3, INKA2, INKA2-AS1, ST7L, CAPZA1, RHOC, TAFA3, LRIG2, LRIG2-DT, RSBN1, AL137856.1, PTPN22, SYT6, TRIM33,
DENND2C, TSPAN2, ENSG00000233730, PTGFRN, ENSG00000228453, MAN1A2, WDR3, GDAP2, WARS2, WARS2-AS1, GAPDHP58, PHGDH, RNVU1-19, AC253572.2, RNVU1-4, SRGAP2C, RUMY2, LINC02798, SRGAP2-AS1, EMBP1, AL592494.2, RNVU1-23, RNVU1-15, RNVU1-14, AC245014.3,
POLR3C, RNF115, NUDT17, AC243547.2, POLR3GL, ANKRD34A, TXNIP, ENSG00000291242, CCT8P1, ACP6, NBPF11, ENSG00000235988, AC245100.6, ENSG00000274020, ENSG00000280649, ENSG00000285062, H2BC19P, H2AC18, ENSG00000290791, H2AC20, H2AC21, OTUD7B, RPL6P31, VPS45, ENSG00000285184,
MRPS21, RPRD2, FALEC, ENSA, LOC112268239, GOLPH3L, ARNT, C1orf56, SEMA6C, ENSG00000289288, VPS72, PI4KB, AL391069.3, PSMB4, TUFT1, AL365436.2, S100A10, S100A9, S100A8, S100A6, S100A4, CHTOP, ENSG00000271853, AL162258.2, ILF2,
INTS3, GATAD2B, LOC101928059, CRTC2, UBAP2L, LTAP1, ATP8B2, IL6R, UBE2Q1, FLAD1, ZBTB7B, SLC50A1, TRIM46, KRTCAP2, FDPS, DAP3, YY1AP1, KHDC4, ARHGEF2, LMNA, MEX3A, SLC25A44, TMEM79, SMG5, GLMP,
TSACC, CCT3, MIR9-1, MEF2D, ENSG00000289593, MRPL24, LINC02772, ENSG00000231700, CD1D, PYHIN1, IFI16, AIM2, ENSG00000290105, ENSG00000279430, ATP1A4, PEX19, COPA, NCSTN, SLAMF1, SLAMF7, USF1, ENSG00000289121, ENSG00000228917, KLHDC9, B4GALT3,
NDUFS2, FCER1G, SDHC, ENSG00000289141, FCGR2A, FCRLA, FCRLB, DUSP12, ATF6, ATF6-DT, OLFML2B, UHMK1, UAP1, ENSG00000259788, LOC124904671, MGST3, ALDH9A1, ENSG00000215838, ENSG00000234142, MAEL, ILDR2, POU2F1, ENSG00000272205, CREG1, MPZL1,
SFT2D2, ATP1B1, BLZF1, NME7, SLC19A2, Z99572.1, SELL, KIFAP3, PRRX1, METTL13, SUCO, PRDX6-AS1, PRDX6, DARS2, CENPL, ZBTB37, GAS5, RABGAP1L, RABGAP1L-DT, RABGAP1L-AS1, CACYBP, LOC105371622, MRPS14, ENSG00000181101, RASAL2,
RALGPS2, ENSG00000273062, ENSG00000289432, FAM20B, TOR3A, AXDND1, TOR1AIP2, XPR1, KIAA1614-AS1, AL162431.1, Metazoa_SRP, ENSG00000231684, LINC01686, DHX9, ENSG00000287808, AL354953.1, ENSG00000289099, RGL1, ARPC5, COLGALT2, NIBAN1, RNF2, SWT1, TRMT1L, IVNS1ABP,
ENSG00000273004, HMCN1, LOC124904471, RO60, UCHL5, ZBTB41, ENSG00000290127, ENSG00000233410, KIF14, PHLDA3, NAV1, TIMM17A, PPP1R12B, ENSG00000228288, AC098934.4, ENSG00000214796, PPFIA4, CHI3L1, ZC3H11A, ZBED6, SOX13, AL592146.2, ETNK2, GOLT1A, LRRN2,
CDK18, ELK4, NUCKS1, RAB7B, RUMY1, SRGAP2, IL10, IL19, FCMR, CD46, CD34, ENSG00000284237, CAMK1G, IRF6, ENSG00000289700, SERTAD4, ENSG00000203706, LPGAT1, LPGAT1-AS1, PACC1, ATF3, VASH2, ANGEL2, RPS6KC1, SMYD2,
GPATCH2, SPATA17, RRP15, TGFB2, ENSG00000232480, LYPLAL1, LYPLAL1-DT, ENSG00000231529, MTARC2, ENSG00000289142, DUSP10, ENSG00000227925, TAF1A, TAF1A-AS1, LOC105372984, SUSD4, SEPTIN7P13, ENSG00000291068, FBXO28, WDR26, DNAH14, ENSG00000289962, ENAH, ENSG00000289602, LIN9,
PSEN2, ENSG00000288674, ZNF678, LOC105373289, WNT9A, C1orf35, IBA57, OBSCN-AS1, TRIM11, AL139288.1, H2BC27P, RNF187, ENSG00000279306, RNA5SP18, RHOU, ENSG00000290037, ABCB10, URB2, TAF5L, AGT, CAPN9, LOC124904546, C1orf198, ENSG00000223393, TTC13,
ARV1, FAM89A, TRIM67, EGLN1, SIPA1L2, NTPCR, SLC35F3, LOC124904553, TARBP1, IRF2BP2, AL160408.5, LINC01132, RNY4P16, LYST, ENSG00000229291, GPR137B, ERO1B, HEATR1, FMN2, AL359918.2, FH, OPN3, CHML, AL133390.1, CEP170,
ENSG00000224727, LINC02774, ZBTB18, ENSG00000289055, ADSS2, COX20, BX323046.2, ENSG00000272195, SMYD3, TFB2M, CNST, SCCPDH, ENSG00000227953, AHCTF1, ZNF670-ZNF695, ZNF669, ENSG00000286747, LINC02897, FGFR3P6, RNA5SP82, ENSG00000227671, ENSG00000290683, ENSG00000239395, TRIM58, OR2W3,
OR2T2, SH3BP5L, MIR3124, ZNF692, ZNF692-DT, ZMYND11, LARP4B, ENSG00000289597, RNU6-163P, AKR1E2, AL355303.1, ENSG00000242147, TASOR2, ENSG00000232807, IL15RA, MIR3155A, MIR3155B, GATA3-AS1, PROSER2, CAMK1D, MCM10, PHYH, PRPF18, CDNF, HSPA14,
MSANTD7, SUV39H2, ENSG00000272853, DCLRE1C, ENSG00000237470, RSU1, LOC105376435, ST8SIA6, TMEM236, SKIDA1, AL358780.1, ENSG00000279631, BMI1, AL513128.3, ARMC3, ARHGAP21, GPR158, ABI1, ANKRD26, MASTL, YME1L1, ACBD5, RAB18, ODAD2, AL390866.1,
WAC, ENSG00000254635, SVIL-AS1, LOC105376473, SVIL, MTPAP, MAP3K8, ENSG00000289874, LOC105376479, ZEB1, ZEB1-AS1, LOC124906892, ENSG00000237797, EPC1, EPC1-AS1, ENSG00000233825, CCDC7, ENSG00000286409, ITGB1, ITGB1-DT, NRP1, CREM, AL392046.1, CCNY, ENSG00000271335,
ZNF33A, ZNF37BP, RET, ENSG00000230555, AL353801.1, ZNF22-AS1, ZNF22, OR6D1P, ENSG00000289636, ZNF488, FRMPD2, WDFY4, ERCC6, OGDHL, ENSG00000226200, ZWINT, LOC124902546, CISD1, IPMK, TFAM, BICC1, SLC16A9, CCDC6, EGR2, NRBF2,
JMJD1C, LOC105378333, SIRT1, HNRNPH3, PBLD, RUFY2, SLC25A16, TET1, VPS26A, HK1, NEUROG3, LOC101929021, MACROH2A2, AIFM2, LRRC20, PCBD1, ENSG00000279406, CDH23, SNX19P4, ENSG00000231471, MRPS16, ENSG00000227540, USP54, AC073389.1, CAMK2G,
VCL, KAT6B, COMTD1, ENSG00000223428, ZNF503, AC010997.3, ENSG00000279814, ENSG00000278992, KCNMA1-AS1, KCNMA1, AL391421.1, ZMIZ1, ZCCHC24, AL512662.2, SFTPD, ENSG00000235924, ANXA11, ENSG00000226659, GHITM, AL603756.1, CCSER2, WAPL, WAPL-DT, BMPR1A, AC067750.1,
ENSG00000271880, ENSG00000272734, AL136982.7, AL157893.2, ATAD1, CFL1P1, FAS, ACTA2, LIPA, PANK1, PANK1-AS1, PCGF5, HECTD2, BTAF1, IDE, KIF11, HHEX, EXOC6, CYP26A1, CEP55, ENTPD1, CCNJ, ARHGAP19, ARHGAP19-SLIT1, FRAT1,
AVPI1, ZFYVE27, R3HCC1L, LOXL4, GOT1, GOT1-DT, SLC25A28, ENSG00000260475, ENSG00000270623, OLMALINC, ENSG00000289301, SEMA4G, MRPL43, TWNK, SFXN3, KAZALD1, KAZALD1-DT, LBX1-AS1, FBXW4, AC010789.2, ENSG00000229629, PPRC1, GBF1, ARL3, SFXN2,
ENSG00000166272, PDCD11, ATP5MK, STN1, SLK, ENSG00000289744, LOC102724351, SFR1, MIR609, ITPRIP, AL589166.1, XPNPEP1, ADD3, ADD3-AS1, ENSG00000288938, ZDHHC6, VTI1A, ADRB1, CCDC186, MIR2110, AC005383.1, SHTN1, AC023283.1, RAB11FIP2, CASC2,
EIF3A, ENSG00000289126, GRK5, RGS10, TIAL1, MCMBP, TACC2, PSTK, HMX3, EEF1AKMT2, ENSG00000258539, CTBP2, AL157888.1, FANK1, EBF3, C10orf143, DPYSL4, ENSG00000235010, STK32C, LINC02870, INPP5A, PAOX, MTG1, CYP2E1, SIRT3,
PSMD13, ENSG00000289568, PGGHG, AC136475.3, IFITM3, AC136475.5, SIGIRR, PTDSS2, AC137894.3, MIR210, MIR210HG, IRF7, DEAF1, EPS8L2, TALDO1, CEND1, PIDD1, TSPAN4, CHID1, AC061979.1, TOLLIP, TOLLIP-DT, ENSG00000230834, SYT8, TNNI2,
TSPAN32, C11orf21, TSSC4, KCNQ1OT1, SLC67A1, NAP1L4, FAM86GP, NUP98, PGAP2, STIM1, STIM1-AS1, AC090587.2, MIR4687, ENSG00000230593, TRIM21, ENSG00000291144, OR52K1, OR52L2P, FHIP1B, CNGA4, CCKBR, ENSG00000285338, ZNF215, AC087280.2, LMO1,
AKIP1, TMEM9B, ENSG00000254860, NRIP3, NRIP3-DT, DENND5A, TMEM41B, ZNF143, ZNF143-AS1, WEE1, SWAP70, RNU6ATAC33P, RNF141, IRAG1-AS1, CTR9, EIF4G2, LOC101928053, LOC124902629, ENSG00000289919, GALNT18, USP47, AC124276.1, ENSG00000255400, PARVA, RASSF10,
ENSG00000254670, BTBD10, AC021269.3, ENSG00000255401, FAR1, ENSG00000254791, RRAS2, PSMA1, PDE3B, CALCB, C11orf58, PLEKHA7, ENSG00000290957, NUCB2, SAA1, RNA5SP334, SPTY2D1, NAV2, ENSG00000270607, HTATIP2, SVIP, AC006299.1, LIN7C, BDNF-AS, AC110058.1,
AL078612.1, EIF3M, QSER1, HIPK3, CD59, CAPRIN1, LOC101929918, CAT, EHF, CD44, CD44-DT, AL133330.1, FJX1, PRR5L, RAG1, TRAF6, ENSG00000280331, IFTAP, RAG2, AC068205.2, ALKBH3, ENSG00000246250, ACCS, ALX4, TSPAN18,
PRDM11, ENSG00000255267, LINC02716, SLC35C1, PEX16, DGKZ, CHRM4, AMBRA1, CKAP5, LRP4-AS1, MADD, PTPMT1, AGBL2, OR8J1, CNOT12, AP002893.1, SLC43A1, TIMM10, MED19, TMX2, TMX2-CTNND1, OR9Q1, LPXN, OR4D9, PATL1,
RN7SKP192, MRPL16, MS4A3, ENSG00000255331, MS4A4E, MS4A4A, TMEM132A, ENSG00000256196, SLC15A3, VPS37C, TMEM216, SYT7, LOC101927495, FADS3, FTH1, ENSG00000279491, ENSG00000289562, B3GAT3, GANAB, INTS5, LBHD1, UQCC3, TTC9C, HNRNPUL2, HNRNPUL2-BSCL2,
ZBTB3, TAF6L, AP001160.2, RNU6-118P, WDR74, SPINDOC, RCOR2, RNU6-45P, OTUB1, FLRT1, AP000721.2, FERMT3, ESRRA, TRMT112, PRDX5, CCDC88B, LINC02723, SF1, ENSG00000269038, CDC42BPG, EHD1, MIR192, MIR194-2, BATF2, ARL2,
ARL2-SNX15, SNX15, SAC3D1, CAPN1, CAPN1-AS1, POLA2, ENSG00000285816, AP000944.6, LOC105369344, DPF2, TIGD3, ENSG00000289231, SLC25A45, FRMD8, ENSG00000290057, ENSG00000277599, FAUP4, ENSG00000290026, MAP3K11, MUS81, CFL1, FIBP, DRAP1, C11orf68, SART1,
KLC2, LOC124902694, RAB1B, ENSG00000254762, AP001107.3, ENSG00000289560, SLC29A2, NPAS4, MRPL11, ENSG00000254596, PELI3, DPP3, ENSG00000255517, ZDHHC24, ACTN3, RBM14, RBM14-RBM4, RBM4B, SPTBN2, LRFN4, KDM2A, SSH3, RPS6KB2, CDK2AP2, ENSG00000289343,
GSTP1, UNC93B1, CHKA, ENSG00000255236, KMT5B, LRP5, PPP6R3, TESMIN, IGHMBP2, MRPL21, TPCN2, LINC02747, PPFIA1, ENSG00000289074, DHCR7-DT, KRTAP5-11, XNDC1N, XNDC1N-ZNF705EP-ALG1L9P, RNF121, IL18BP, NUMA1, LRRC51, LRTOMT, ANAPC15, FAM168A,
MRPL48, AP003717.4, KCNE3, LIPT2, LIPT2-AS1, POLD3, RNF169, ENSG00000255136, TPBGL, ARRB1, RPS3, SERPINH1, THAP12, GVQW3, EMSY, EMSY-DT, ENSG00000254755, LINC02757, LRRC32, ACER3, CAPN5, RSF1, AAMDC, KCTD14, NDUFC2,
NDUFC2-KCTD14, ALG8, KCTD21-AS1, GAB2, FAM181B, PRCP, DDIAS, RAB30-DT, TMEM126A, EED, ENSG00000288809, HIKESHI, ME3, FZD4-DT, TMEM135, ENSG00000279701, CTSC, LOC101929174, SLC36A4, DEUP1, SMCO4, FUT4, ENSG00000280167, ENSG00000255666, ENSG00000288789,
AMOTL1, SRSF8, ENSG00000270578, ENSG00000245552, SESN3, CCDC82, JRKL, PDGFD, GRIA4, MSANTD4, GUCY1A2, CWF19L2, ELMOD1, RAB39A, CUL5, AP003307.1, NPAT, ATM, POGLUT3, DDX10, ENSG00000287245, ENSG00000270423, ZC3H12C, FDX1, ARHGAP20,
SIK2, PPP2R1B, ALG9, AP000907.2, ENSG00000246100, BUD13-DT, APOA5, PAFAH1B2, ENSG00000254678, FXYD2, UBE4A, TMEM25, TTC36-AS1, ARCN1, PHLDB1, ENSG00000255239, ENSG00000255422, HMBS, H2AX, HINFP, CBL, LOC124900316, SC5D, SORL1, SORL1-AS1,
MIR100HG, SNORD14C, SCN3B, OR8G2P, OR8G7P, OR8A2P, ENSG00000229386, FYRD1, SPA17, SIAE, NRGN, TMEM218, ENSG00000289631, PKNOX2, STT3A, ENSG00000149557, CHEK1, ENSG00000288907, PATE2, HYLS1, CDON, SENCR, KCNJ5-AS1, ARHGAP32, ENSG00000289223,
PPP1R10P1, NTM, VPS26B, NCAPD3, ENSG00000256948, SLC6A12, NINJ2, NINJ2-AS1, RAD52, ERC1, AC004803.1, AC005293.1, ENSG00000246627, IFFO1, LPAR5, LAG3, EMG1, PHB2, ENSG00000290146, LPCAT3, ACSM4, M6PR, ETV6, LRP6, GPRC5A,
LINC01559, ENSG00000214772, GUCY2C, PYROXD1, RECQL, GOLT1B, CMAS, ST8SIA1, C2CD5, ENSG00000250166, BRI3P2, IRAG2, RASSF8, RASSF8-AS1, BHLHE41, AC022509.3, SSPN, TM7SF3, AC087257.1, KLHL42, MANSC4, AC009511.2, PTHLH, CCDC91, AC022364.1,
TMTC1, ENSG00000276431, LINC00941, ENSG00000256372, DNM1L, YARS2, AC087588.3, ALG10, CPNE8, ENSG00000257718, LINC02406, GXYLT1, YAF2, PPHLN1, TWF1, DBX2, ENSG00000257319, PLEKHA8P1, ANO6, SLC38A2, SLC38A2-AS1, ENSG00000258352, RPAP3, ENSG00000257433, HDAC7,
AC121338.2, ENSG00000269514, CCNT1, ENSG00000258017, TUBA1C, ENSG00000258101, NCKAP5L, BCDIN3D-AS1, FAIM2, TMT1A, ENSG00000289695, AC008121.2, LETMD1, CSRNP2, TFCP2, BIN2, GALNT6, ACVR1B, TAMALIN, ENSG00000257989, KRT8, IGFBP6, ESPL1, ATP5MC2, HOTAIR,
HOXC10, ENSG00000251151, ENSG00000273049, SCAT2, NFE2, ZNF385A, GTSF1, PDE1B, TMT1B, BLOC1S1, ENSG00000258311, DNAJC14, TMEM198B, PYM1, CDK2, PMEL, AC025162.1, RAB5B, SUOX, IKZF4, RPS26, AC034102.3, ERBB3, RPL41, ZC3H10,
MYL6B, MYL6, MYL6B-AS1, SMARCC2, AC073896.4, ANKRD52, COQ10A, CS, ENSG00000257303, STAT2, SPRYD4, BAZ2A, NACA, SDR9C7, MYO1A, R3HDM2, R3HDM2-DT, LOC124902947, ARHGAP9, MARS1, MBD6, DDIT3, DCTN2, PIP4K2C, AGAP2-AS1,
TSPAN31, CDK4, AC025165.4, AVIL, GIHCG, SLC16A7, USP15, MIR6125, PPM1H, RXYLT1, ENSG00000243024, TBK1, AC135279.4, TBC1D30, MSRB3, HMGA2, HELB, DYRK2, SAXO6, LYZ, AC020656.1, YEATS4, BEST3, CNOT2, PRANCR,
KCNMB4, ENSG00000258168, TSPAN8, LOC124900332, FAABTP, ENSG00000236333, ATXN7L3B, AC025257.1, CAPS2, KRR1, PHLDA1-AS1, ENSG00000257839, NAP1L1, ENSG00000258048, PPP1R12A, PPP1R12A-AS1, LIN7A, METTL25, CCDC59, TMTC2, AC091214.1, ENSG00000258815, RLIG1, ATP2B1, ATP2B1-AS1,
ENSG00000258224, EEA1, AC138123.1, NUDT4, ENSG00000257252, UBE2N, MRPL42, SOCS2, SOCS2-AS1, CRADD, MIR5700, VEZT, FGD6, USP44, NTN4, SNRPF, SNRPF-DT, HAL, ENSG00000257878, LTA4H, NEDD1, SLC25A3, APAF1, IKBIP, MIR1827,
GAS2L3, RPS6P19, UTP20, DRAM1, WASHC3, NT5DC3, ENSG00000257327, TDG, ENSG00000288744, HCFC2, GLT8D2, AC089983.2, ALDH1L2, WASHC4, NUAK1, TCP11L2, CRY1, AC078929.1, PRDM4, ENSG00000257129, LOC196469, SART3, FAM222A, GIT2, IFT81,
ANAPC7, PPTC7, PPP1CC, VHRT, BRAP, ACAD10, MAPKAPK5, MAPKAPK5-AS1, ENSG00000292259, ERP29, TMEM116, RPL7AP60, HECTD4, OAS1, OAS2, DDX54, RITA1, SLC8B1, SDS, AC079384.2, MAP1LC3B2, ENSG00000257883, SPRING1, RNFT2, ENSG00000290033,
TESC, ENSG00000258285, FBXO21, KSR2, VSIG10, PEBP1, SUDS3, LOC124903031, GCN1, RPLP0, PXN-AS1, RNU4-2, RNU4-1, PLA2G1B, NRAV, POP5, CABP1, MLEC, UNC119B, HNF1A, ENSG00000279001, P2RX4, LOC124903037, RNF34, LINC02985,
VPS33A, ENSG00000256861, ZCCHC8, AC127002.2, RSRC2, KNTC1, ARL6IP4, CDK2AP1, KMT5A, RILPL2, TMED2, ENSG00000247373, ATP6V0A2, DNAH10, ENSG00000178882, ENSG00000279334, ENSG00000280097, AACS, SLC15A4, ADGRD1, AC140118.1, EP400, EP400P1, AC148477.4, ANKLE2,
GOLGA3, CHFR, ENSG00000236617, ZNF605, LOC124903064, ZNF26, ZNF268, ENSG00000236834, ANKRD26P3, MPHOSPH8, PSPC1, ZMYM5, AL355001.2, GJA3, IFT88, LOC105370103, EEF1AKMT1, SAP18, LOC124900339, ENSG00000289217, LINC00327, SPATA13-AS1, SPATA13, ENSG00000273628, MTMR6,
RNU6-78P, ENSG00000218198, GTF3A, MTIF3, ENSG00000289827, LNX2, ENSG00000186184, AL136439.1, CDX2, PAN3, ENSG00000261485, SLC46A3, ENSG00000223460, SLC7A1, UBL3, ENSG00000232117, KATNAL1, ENSG00000236094, TEX26-AS2, HSPH1, B3GLCT, FRY, ENSG00000237637, N4BP2L1, N4BP2L2,
ENSG00000288767, EXOSC8, PROSER1, NHLRC3, COG6, ENSG00000215483, ENSG00000288542, SLC25A15, WBP4, NAA16, RGCC, CCDC122, LACC1, AL512506.1, ENSG00000226519, SMIM2-AS1, ENSG00000277831, GTF2F2, TPT1, ENSG00000170919, AL138963.4, COG3, RNU2-6P, ENSG00000241353, LINC01198,
AL138686.1, ESD, RB1, RB1-DT, FNDC3A, AL161421.1, MLNR, CDADC1, ENSG00000288743, SETDB2, RCBTB1, ARL11, SPRYD7, DLEU2, ENSG00000275559, ENSG00000276089, RNASEH2B, ENSG00000233672, MIR5693, WDFY2, NEK3, MRPS31P5, CKAP2, CKAP2-DT, ENSG00000290856,
MIR759, TDRD3, BORA, MZT1, AL353660.1, TBC1D4, UCHL3, ENSG00000261553, LMO7, LMO7-AS1, FBXL3, MYCBP2-AS1, SLAIN1, MIR3665, EDNRB, OBI1-AS1, LOC780529, SPRY2, SLITRK5, MIR4500HG, GPC5, ENSG00000289878, TGDS, UGGT2, DOCK9,
ENSG00000260992, TM9SF2, ENSG00000280734, CLYBL, PCCA, ENSG00000274605, FGF14-IT1, FGF14-AS2, TPP2, RPL35P9, ARGLU1, ENSG00000272274, ENSG00000289010, ING1, ANKRD10, AL442128.2, ARHGEF7, AL353704.1, ATP11A, ENSG00000274922, PCID2, CUL4A, UPF3A, OR4Q3, OR11G1P,
TTC5, AL356019.1, CCNB1IP1, TEP1, PIP4P1, RNASE3, ENSG00000136315, LOC101929718, ZNF219, HNRNPC, CHD8, TOX4, RAB2B, TRAV31, TRAJ54, TRAJ53, DAD1, SLC7A7, MRPL52, PRMT5, PRMT5-DT, AJUBA, ENSG00000258457, ENSG00000259132, CDH24,
ACIN1, C14orf119, CEBPE, PABPN1, AP1G2, DHRS4L2, FITM1, EMC9, RNF31, PSME2, ENSG00000259529, IRF9, IPO4, AL136295.17, RABGGTA, AL096870.6, AL096870.8, CBLN3, AL161663.2, G2E3, COCH, HECTD1, HEATR5A, HEATR5A-DT, DTD2,
ENSG00000203546, ENSG00000258474, EAPP, SNX6, CFL2, BAZ1A, BAZ1A-AS1, SRP54, ENSG00000258704, PSMA6, SEC23A, SEC23A-AS1, TRAPPC6B, MIA2, MIA2-AS1, FBXO33, LOC105370460, MIS18BP1, RPL13AP2, RN7SL1, LRR1, RPL36AL, MGAT2, POLE2, NEMF,
ENSG00000214900, ENSG00000289531, SOS2, L2HGDH, DMAC2L, MAP4K5, ATL1, PYGL, TRIM9, RTRAF, DDHD1, DDHD1-DT, BMP4, LOC124903317, CDKN3, LGALS3, KTN1, KTN1-AS1, PELI2, AP5M1, EXOC5, NAA30, ARMH4, PSMA3, DAAM1,
JKAMP, L3HYPDH, CCDC175, DHRS7, PPM1A, TRMT5, SLC38A6, PRKCH, HIF1A-AS3, WDR89, LOC105370532, ESR2, AL161756.1, HSPA2, PPP1R36, FNTB, PALS1, ATP6V1D, EIF2S1, TMEM229B, PLEKHH1, VTI1B, ENSG00000289626, ZFP36L1, EXD2,
MAP3K9, MAP3K9-DT, PCNX1, AC004825.2, AC004817.3, SIPA1L1, PAPLN, ENSG00000252839, ENSG00000258376, ENSG00000133961, AC005280.2, ENSG00000285006, DNAL1, ZNF410, NPC2, ISCA2, YLPM1, DLST, ENSG00000258740, BATF, IFT43, VASH1, ENSG00000258569, AF111169.3, CIPC
